# DNA/DNA annealing activity

Organism: Candida dubliniensis CD36
Source: Gene Ontology annotations
Aspect: molecular function
Evidence codes: IEA electronic annotation

An activity that facilitates the formation of a complementary double-stranded DNA molecule.

Genes annotated directly (3):
- PIF1 (DNA helicase): enables, IEA
- SMC2 (condensin subunit): contributes to, IEA
- SMC4 (condensin subunit): contributes to, IEA

Identifier: GO:1990814
Synonyms: DNA reannealing activity
Parent terms: is a single-stranded DNA binding; is a catalytic activity, acting on DNA; is a annealing activity
